# FOXG1 (forkhead box G1)

Organism: Homo sapiens
Source: TFLink, small- and large-scale evidence

Targets (525):
MDH2, SNUPN, NASP, RPS3, UROD, ENPP3, MPHOSPH9, CEP120, TIGD2, CCNL1, OAZ2, AMN1, VAMP1, RETSAT, WWP2, LIN37, LSM11, GPNMB, GRK6, GIT2, ADGRE2, MAZ, EIF2B4, AP5Z1, FCHO2,
GPHRA, BYSL, MVK, NIF3L1, EGLN2, TLN1, BNIP1, WDR83OS, GANC, COPA, CDC26, EXOSC9, PPOX, MATR3, UBXN2A, MGRN1, RANBP2, ARID2, BZW1, TXNDC15, POC1B, USP35, REV3L, SAMD4B, RALBP1,
DHX16, ARPC4, FAM114A2, ZFYVE19, RIMKLB, FBRS, HNRNPM, TSACC, AHI1, ESYT1, SRI, SLC16A13, SLC39A10, SETD1A, NDUFB2, COPZ1, POFUT4, YY1AP1, PDP2, ZNF490, STK11IP, SNX17, NAA15, GAPDH, ZNF747,
BCL11A, TMED2, FASTK, MINDY2, TBC1D17, DNMBP, CFAP43, CHCT1, SSBP2, TYW5, TBC1D22B, PRCP, TPR, MRPS31, POGLUT1, SELENOW, CBX3, COG6, GHDC, MRFAP1, HIBADH, TMEM223, FAU, TM9SF4, NSA2,
MLST8, UBFD1, ZYX, USE1, DNAJC2, MRPL13, PCDH1, TEX2, RTN4, DDX17, CCS, ENO1, CDKN1A, BRPF3, DIAPH1, TMEM87A, DDIAS, TCEA1, SPATS2L, GCHFR, GARIN5A, RILPL2, FDPS, TBL1XR1, TXN2,
RIC8B, UQCC6, FIBP, SLC25A51, CNIH1, H1-4, ILF2, TMEM259, SEC14L1, PSPC1, ALS2, UBE2I, RABGEF1, SPRYD4, EYA3, RNF145, GTF2H4, DDX41, TMED10, MED23, POLK, EPCAM, NCSTN, KPNB1, EMC10,
ARMC2, GGA1, AOPEP, RSPH3, SPNS1, MDM2, HAGH, SNAPC5, DDIT4, TULP3, ZMYM4, CHAC1, VILL, CCDC87, MLKL, SINHCAF, AP5S1, WDPCP, PPIL3, TM2D1, SERINC4, COASY, POLR2H, CAMSAP2, MTHFS,
DENND4A, C14orf119, INO80E, AKT1S1, HYAL2, DYNC2I1, ASH1L, ARID1A, DISP2, UBE2B, SIL1, BOD1L1, MAPKBP1, NOP9, RALY, ACP3, COPS4, HNRNPA1, PSMA5, ITPRIP, BSDC1, MED20, MAML1, WDR36, TXNDC12,
SMPDL3B, FDFT1, CCT2, GCN1, ZAR1L, CA11, ITFG2, KCTD21, PCBP2, KIFBP, LMAN2, PHF14, ELMOD3, ABCA7, NAA38, TADA3, PLAC8, RIOX1, TMEM106B, KRI1, TSPAN1, INKA1, ZNF446, PPRC1, LPCAT3,
HIKESHI, SPRY4, RBM26, CCNT2, PISD, SOD2, MRPL47, PRMT9, HOMER1, ABCF2, RNF10, C17orf75, DENR, SEH1L, SOS1, TUBA1B, MICOS13, CDC73, SYPL1, LARS2, SLC9A1, RPL3, PSMG4, HECTD3, MACROD1,
CALM1, ITGB1BP1, ZNF687, NUFIP1, HELLS, ECSIT, NUDT3, PAFAH2, FAF2, PCNX3, SIDT1, EFCAB6, ANKMY2, BLTP1, FAHD1, C2CD5, VPS4B, EARS2, CEP63, DCAF7, SEC31A, CCT8, NUB1, RPL24, DPP9,
IL6ST, CELSR3, RAB28, CERT1, DUSP6, SEPTIN7, CALM2, ENC1, ZNF770, ZC3H10, MBP, DEPDC4, ENTPD4, LIMA1, MMAB, ASTN2, TNPO3, DAXX, SLC4A1AP, ZNF786, FAM76A, THAP2, SRSF4, OTUD7B, TBC1D30,
SLC35F2, PIGO, PRPF4, TCF12, STYXL1, CSRNP2, TARS2, MPLKIP, ZNF280D, TMEM144, WDR83, BICD1, LSR, SFSWAP, SQSTM1, IP6K2, PPP6R2, NDUFB5, H4C1, CS, GTF2A1, ZFC3H1, REXO4, CPSF2, SUGP2,
AHNAK, DEPDC1B, LGR6, GRHL3, SERPINB1, BBC3, KANSL1, PCBP1, POLG2, EEF1AKMT4, PDF, GABPB1, SDR39U1, TLCD1, SPRED2, COL17A1, PIWIL2, NADK2, BTF3L4, SMAD6, PLEKHA8, ARPC4-TTLL3, OASL, TMED7, CBX8,
CBX5, ZER1, EIF2D, UBP1, MAN2C1, AMACR, TMEM217, RNASEH2C, DET1, GID8, USP32, BZW2, PARP6, GGPS1, TSPAN31, MRPL49, HIRIP3, FBXO33, RPL36, MITD1, PDE12, CYB5D1, ATG101, GOLGA5, SLC41A2,
GPALPP1, FUZ, EXO1, DVL2, PDE4D, TRMT10C, HSD11B1L, MARCHF3, RTF1, EHBP1, ZNF12, RAPGEFL1, NFX1, C1orf226, DMXL1, DUS4L, NEK8, MARF1, DHRS1, CCT3, DNAAF3, SCYL2, ALDOA, SUGCT, ECE2,
PDCD10, SREBF2, RNPS1, ZNHIT1, MTRFR, INTS2, TBX3, CDKL3, MRPS16, KPTN, TRIM32, RIMOC1, CRY1, AVPI1, ERCC5, RAB4B, MAP3K11, NDUFC1, C1orf159, IFRD1, CALM3, DNAJB12, ABCC5, CHORDC1, ATF2,
PLOD3, RBM47, MBTD1, YARS2, DAP3, CLIP1, CENPM, TMEM14A, MAPK6, NARS2, CLTC, SH3RF2, GFM2, DDX21, LRRC1, OTUB2, TDRKH, ITGB1, RSL24D1, TMEM39A, EHF, MFAP3, TOB1, TRAJ7, MTBP,
TMEM170A, CAPRIN2, MDH1, ZNF207, MRPL36, OGA, B3GALNT2, PSMC2, TEDC1, CPSF3, BCL2L11, RAP1GDS1, RNF216, FOXN2, ODR4, IPO11, PRKCI, SECISBP2L, SNX30, CHMP7, SRA1, FKBP14, EEF1AKMT4-ECE2, CDC42EP4, ZBED8,
SERPINI1, UTP25, MRPL30, VARS2, RBM3, BRCA2, C19orf48P, UTP18, RAB11A, ARID4B, SLC50A1, NDUFB1, WDR82, SMARCAL1, ZBED5, WDR55, PRR13, SEMA4B, WDSUB1, DIMT1, COQ10B, UQCRH, XRCC2, TICAM2, GLYCTK,
ACAT2, POLR2M, TRAP1, LZTR1, NDUFAF1, EHD4, AFTPH, MAIP1, TANK, LRRC41, CEP350, NCLN, SUPT7L, RAB14, ACTB, SLC30A10, CCDC6, INPP1, TRMO, KNL1, TOMM22, LIN7C, HNRNPA2B1, ARMC6, FMNL2
